Disease: autosomal recessive nonsyndromic deafness 91
Species: Rattus norvegicus
Database: Alliance of Genome Resources disease annotations
Description: An autosomal recessive nonsyndromic deafness that has material basis in mutation in the SERPINB6 gene on chromosome 6p25.
Identifier: DOID:0110536
Synonyms: autosomal recessive deafness 91; autosomal recessive nonsyndromic hearing loss 91; DFNB91; SERPINB6 autosomal recessive nonsyndromic deafness; SERPINB6-RELATED CONDITION
Parent terms: is a autosomal recessive nonsyndromic deafness
Evidence codes: IEA electronic annotation

Associated genes (4):
- Serpinb6a (serpin family B member 6A): implicated via orthology, IEA based on SERPINB6 (Hsa)
- Serpinb6b (serine (or cysteine) peptidase inhibitor, clade B, member 6b): implicated via orthology, IEA based on SERPINB6 (Hsa)
- Serpinb6e (serine (or cysteine) peptidase inhibitor, clade B, member 6e): implicated via orthology, IEA based on SERPINB6 (Hsa)
- Serpinb6el1 (serine (or cysteine) peptidase inhibitor, clade B, member 6e like 1): implicated via orthology, IEA based on SERPINB6 (Hsa)
